Organism: Homo sapiens
Source: Human Phenotype Ontology gene annotations

Genes with this phenotype in their diseases (3):
- XYLT2 (xylosyltransferase 2): Spondylo-ocular syndrome (ORPHA:85194, frequent)
- COL2A1 (collagen type II alpha 1 chain): Kniest dysplasia (ORPHA:485, frequent)
- NDP (norrin cystine knot growth factor NDP): Norrie disease (ORPHA:649, frequent)

Further genes annotated to more specific terms (17):
- ADAMTS10 (ADAM metallopeptidase with thrombospondin type 1 motif 10)
- ADAMTS17 (ADAM metallopeptidase with thrombospondin type 1 motif 17)
- CPAMD8 (C3 and PZP like alpha-2-macroglobulin domain containing 8)
- FBN1 (fibrillin 1)
- FBXW11 (F-box and WD repeat domain containing 11)
- FGF3 (fibroblast growth factor 3)
- FOXC1 (forkhead box C1)
- FOXE3 (forkhead box E3)
- HMX1 (H6 family homeobox 1)
- LMX1B (LIM homeobox transcription factor 1 beta)
- LTBP2 (latent transforming growth factor beta binding protein 2)
- MT-CYB (mitochondrially encoded cytochrome b)
- PAX6 (paired box 6)
- PRR12 (proline rich 12)
- RRAGC (Ras related GTP binding C)
- TONSL (tonsoku like, DNA repair protein)
- TRIM44 (TRIM family member 44)

Phenotype: Aplasia/Hypoplasia of the lens
Absence or underdevelopment of the lens.
Identifier: HP:0008063
Synonyms: Absent/small lens; Absent/underdeveloped lens
Parent terms: is a Abnormal lens morphology; is a Aplasia/Hypoplasia affecting the anterior segment of the eye
Child terms with annotated genes: Congenital aphakia (3); Microphakia (3); Microspherophakia (8); Lens coloboma (6)
